APC/C:Cdc20 mediated degradation of mitotic proteins
Homo sapiens, Harmonizome dataset Reactome Pathways 2024

Link: https://reactome.org/PathwayBrowser/#/R-HSA-176409
Set type: pathway
Association: protein-pathway associations from curated pathways
Measurement: association by literature curation

Genes (63):
BUB1B, PSMA4, PSMB6, PSMD7, ANAPC11, CDC16, NEK2, ADRM1, PSMD1, ANAPC2, PSMB2, ANAPC10, PTTG1, UBE2C, PSMD14, UBB, ANAPC15, PSMD6, PSMA3, PSMC4, ANAPC16, PSMD13, UBC, PSMB3, PSMC5,
PSMA6, ANAPC1, BUB3, UBE2E1, ANAPC7, PSMD11, PSMB1, PSMD8, UBE2S, CCNA1, RPS27A, PSMC3, ANAPC4, CDC20, PSMB7, PSMB5, PSMA1, PSMD3, UBA52, PSMC2, PSMD2, PSMA7, CCNA2, PSMC6, UBE2D1,
CDC23, ANAPC5, PSMB4, SEM1, PSMA5, CDK1, PSMD12, PSMC1, MAD2L1, CDC26, PSMA2, CDC27, CCNB1
